Organism: Homo sapiens
Source: GeneSigDB
Tissue: Breast
Study organism: Human
Platform: affy_HG-U95Av2
Source paper: PMID 16356477, Table11

Genes (53):
RAB11B, SMG1, ATN1, LDB3, CLP1, FOXD1, AP1S1, NREP, DMD, AC020926.1, CGB7, ID3, CST6, TUBB2A, ZNF7, MAP2, GAGE12I, BAX, DDIT4, STXBP1, HMGCS1, SRRM2, CYP1A1, PCLO, IER3,
CILK1, LUM, PPIE, PTPRJ, FGA, ATP2B4, PLTP, H2AC6, CYP2J2, ZEB1, ENPP2, H1-0, PLK2, FOS, RHOB, HLA-F, ST6GALNAC2, CXCL8, GAGE1, MELTF, TGFBI, SORL1, CRYAB, CHL1, COL16A1,
NCALD, DUSP1, TIMP2

Signature: Breast_Song06_62genes
Table 1. Identification of 61 transcript species showing significant altered expression upon expression of CST6
